Organism: Homo sapiens
Source: Human Phenotype Ontology gene annotations

Genes with this phenotype in their diseases (3):
- JKAMP (JNK1/MAPK8 associated membrane protein): neurodevelopmental disorder with seizures and impaired intellectual and language development (OMIM:621533, 1/1)
- EP300 (EP300 lysine acetyltransferase): Rubinstein-Taybi syndrome due to CREBBP mutations (OMIM:180849, 1/5)
- CREBBP (CREB binding lysine acetyltransferase): Rubinstein-Taybi syndrome due to CREBBP mutations (OMIM:180849, 1/5)

Phenotype: Aortic isthmus hypoplasia
A type of aortic arch hypoplasia whereby the isthmus (arch between the left subclavian and insertion of the patent ductus arteriosus/ligamentum arteriosum) has a diameter of less than 40% of the diameter of the ascending aorta.
Identifier: HP:0034227
Parent terms: is a Hypoplastic aortic arch
